regulation of meiosis I
Bos taurus, Gene Ontology annotations

Any process that modulates the rate, frequency, or extent of meiosis I, a cell cycle process comprising the steps by which a cell progresses through the first phase of meiosis, in which cells divide and homologous chromosomes are paired and segregated from each other, producing two daughter cells.

Identifier: GO:0060631
Parent terms: is a regulation of meiotic nuclear division
Regulates: regulates meiosis I
Child terms with annotated genes: regulation of meiosis I spindle assembly checkpoint (1)
Aspect: biological process
Evidence codes: IEA electronic annotation

Genes annotated directly (1):
- WEE2 (WEE2 oocyte meiosis inhibiting kinase): involved in, IEA

Further genes annotated to more specific terms (1):
ZWINT
